Organism: Drosophila melanogaster
Source: Alliance of Genome Resources disease annotations
Evidence codes: IEA electronic annotation

Associated genes (73):
- Acer (Angiotensin-converting enzyme-related): marker via orthology, IEA based on Ace (Rno)
- AMPKalpha (AMP-activated protein kinase alpha subunit): marker via orthology, IEA based on Prkaa1 (Rno)
- Ance (Angiotensin converting enzyme): marker via orthology, IEA based on Ace (Rno)
- arg (arginase): marker via orthology, IEA based on Arg1 (Rno)
- Cat (Catalase): implicated via orthology, IEA based on Cat (Rno)
- CatB (Catalase B): implicated via orthology, IEA based on Cat (Rno)
- Cftr (CF transmembrane conductance regulator): marker via orthology, IEA based on Abcc4 (Rno)
- CG10226 (uncharacterized protein): marker via orthology, IEA based on Abcb1b (Rno), Abcb4 (Rno) | implicated via orthology, IEA based on ABCB4 (Hsa), Abcb4 (Mmu)
- CG10505 (uncharacterized protein): marker via orthology, IEA based on Abcc4 (Rno)
- CG11069 (uncharacterized protein): marker via orthology, IEA based on Abcg5 (Rno)
- CG11898 (uncharacterized protein): marker via orthology, IEA based on Abcc4 (Rno)
- CG31121 (uncharacterized protein): marker via orthology, IEA based on Abcg8 (Rno)
- CG31792 (uncharacterized protein): marker via orthology, IEA based on Abcc4 (Rno)
- CG31793 (uncharacterized protein): marker via orthology, IEA based on Abcc4 (Rno)
- CG7140 (uncharacterized protein): marker via orthology, IEA based on G6pd (Rno)
- CG7627 (uncharacterized protein): marker via orthology, IEA based on Abcc4 (Rno)
- CG8665 (uncharacterized protein): marker via orthology, IEA based on Aldh1l1 (Rno)
- CG9270 (uncharacterized protein): marker via orthology, IEA based on Abcc4 (Rno)
- CG9903 (uncharacterized protein): marker via orthology, IEA based on Slc10a1 (Rno)
- Clk (Clock): marker via orthology, IEA based on Clock (Rno)
- cyc (cycle): marker via orthology, IEA based on Bmal1 (Rno)
- Cyp6a13 (Cytochrome P450 6a13): marker via orthology, IEA based on Cyp3a23-3a1 (Rno)
- Cyp6a14 (Cytochrome P450 6a14): marker via orthology, IEA based on Cyp3a2 (Rno), Cyp3a23-3a1 (Rno)
- Cyp6a16 (Cytochrome P450 6a16): marker via orthology, IEA based on Cyp3a2 (Rno), Cyp3a23-3a1 (Rno)
- Cyp6a17 (Cytochrome P450 6a17): marker via orthology, IEA based on Cyp3a2 (Rno), Cyp3a23-3a1 (Rno)
- Cyp6a18 (Cytochrome P450 6a18): marker via orthology, IEA based on Cyp3a23-3a1 (Rno)
- Cyp6a19 (Cytochrome P450 6a19): marker via orthology, IEA based on Cyp3a2 (Rno), Cyp3a23-3a1 (Rno)
- Cyp6a20 (Cytochrome P450 6a20): marker via orthology, IEA based on Cyp3a2 (Rno), Cyp3a23-3a1 (Rno)
- Cyp6a21 (Cytochrome P450 6a21): marker via orthology, IEA based on Cyp3a2 (Rno), Cyp3a23-3a1 (Rno)
- Cyp6a22 (Cytochrome P450 6a22): marker via orthology, IEA based on Cyp3a2 (Rno), Cyp3a23-3a1 (Rno)
- Cyp6a23 (Cytochrome P450 6a23): marker via orthology, IEA based on Cyp3a2 (Rno), Cyp3a23-3a1 (Rno)
- Cyp6a8 (Cytochrome P450 6a8): marker via orthology, IEA based on Cyp3a2 (Rno), Cyp3a23-3a1 (Rno)
- Cyp6a9 (Cytochrome P450 6a9): marker via orthology, IEA based on Cyp3a2 (Rno), Cyp3a23-3a1 (Rno)
- Cyp6d4 (Cytochrome P450 6d4): marker via orthology, IEA based on Cyp3a2 (Rno), Cyp3a23-3a1 (Rno)
- Cyp6d5 (Cytochrome P450 6d5): marker via orthology, IEA based on Cyp3a2 (Rno), Cyp3a23-3a1 (Rno)
- Cyp6g1 (Cytochrome P450 6g1): marker via orthology, IEA based on Cyp3a2 (Rno), Cyp3a23-3a1 (Rno)
- Cyp6g2 (Cytochrome P450 6g2): marker via orthology, IEA based on Cyp3a23-3a1 (Rno)
- Cyp6w1 (Cytochrome P450 6w1): marker via orthology, IEA based on Cyp3a2 (Rno), Cyp3a23-3a1 (Rno)
- Cyp9b1 (Cytochrome P450 9b1): marker via orthology, IEA based on Cyp3a2 (Rno), Cyp3a23-3a1 (Rno)
- Cyp9b2 (Cytochrome P450 9b2): marker via orthology, IEA based on Cyp3a2 (Rno), Cyp3a23-3a1 (Rno)
- Cyp9c1 (Cytochrome P450 9c1): marker via orthology, IEA based on Cyp3a2 (Rno), Cyp3a23-3a1 (Rno)
- Cyp9f2 (Cytochrome P450 9f2): marker via orthology, IEA based on Cyp3a2 (Rno), Cyp3a23-3a1 (Rno)
- Cyp9f3 (Cytochrome P450 9f3): marker via orthology, IEA based on Cyp3a2 (Rno), Cyp3a23-3a1 (Rno)
- Cyp9h1 (Cytochrome P450 9h1): marker via orthology, IEA based on Cyp3a2 (Rno), Cyp3a23-3a1 (Rno)
- dor (deep orange): implicated via orthology, IEA based on vps18 (Dre)
- emc (extra macrochaetae): marker via orthology, IEA based on Id1 (Rno)
- Fdh (Formaldehyde dehydrogenase): marker via orthology, IEA based on Adh5 (Rno)
- Glyp (Glycogen phosphorylase): implicated via orthology, IEA based on Pygm (Rno)
- Hr96 (Hormone receptor-like in 96): marker via orthology, IEA based on Nr1i2 (Rno), Nr1i3 (Rno)
- l(2)03659 (lethal (2) 03659): marker via orthology, IEA based on Abcc4 (Rno)
- l(3)72Dn (lethal (3) 72Dn): implicated via orthology, IEA based on UTP4 (Hsa)
- Lamp1 (Lamp1): implicated via orthology, IEA based on Lamp2 (Rno)
- Mdr49 (Multi drug resistance 49): implicated via orthology, IEA based on ABCB4 (Hsa), Abcb4 (Mmu) | marker via orthology, IEA based on Abcb1b (Rno), Abcb4 (Rno)
- Mdr50 (Multi drug resistance 50): implicated via orthology, IEA based on ABCB4 (Hsa), Abcb11 (Rno), Abcb4 (Mmu) | marker via orthology, IEA based on Abcb11 (Rno), Abcb1b (Rno), Abcb4 (Rno)
- Mdr65 (Multi drug resistance 65): marker via orthology, IEA based on Abcb1b (Rno), Abcb4 (Rno) | implicated via orthology, IEA based on ABCB4 (Hsa), Abcb4 (Mmu)
- MRP (Multidrug-Resistance like Protein 1): implicated via orthology, IEA based on Abcc2 (Rno) | marker via orthology, IEA based on ABCC2 (Hsa); IEA based on Abcc2 (Rno), Abcc3 (Rno)
- Mrp4 (Multidrug resistance protein 4): marker via orthology, IEA based on Abcc4 (Rno)
- Mrp5 (Multidrug resistance protein 5): marker via orthology, IEA based on Abcc4 (Rno)
- Nos (Nitric oxide synthase): marker via orthology, IEA based on Nos3 (Rno)
- Oatp33Ea (Organic anion transporting polypeptide 33Ea): marker via orthology, IEA based on Slco1a4 (Rno), Slco1b2 (Rno)
- Oatp58Da (Organic anion transporting polypeptide 58Da): marker via orthology, IEA based on Slco1a4 (Rno)
- Oatp58Db (Organic anion transporting polypeptide 58Db): marker via orthology, IEA based on Slco1a4 (Rno), Slco1b2 (Rno)
- Oatp58Dc (Organic anion transporting polypeptide 58Dc): marker via orthology, IEA based on Slco1a4 (Rno)
- Oatp74D (Organic anion transporting polypeptide 74D): marker via orthology, IEA based on Slco1a4 (Rno), Slco1b2 (Rno)
- Pvf1 (PDGF- and VEGF-related factor 1): marker via orthology, IEA based on Pdgfb (Rno)
- pyd (polychaetoid): marker via orthology, IEA based on Tjp1 (Rno)
- rdog (red dog mine): marker via orthology, IEA based on Abcc4 (Rno)
- ry (rosy): marker via orthology, IEA based on Xdh (Rno)
- shps (sheepish): marker via orthology, IEA based on Maob (Rno)
- Timp (Tissue inhibitor of metalloproteases): marker via orthology, IEA based on Timp1 (Rno)
- unc-45 (uncoordinated 45): implicated via orthology, IEA based on UNC45A (Hsa)
- Vps33B (Vacuolar protein sorting 33B): implicated via orthology, IEA based on VPS33B (Hsa)
- Zw (Zwischenferment): marker via orthology, IEA based on G6pd (Rno)

Further genes annotated to more specific terms (142):
Spn27A, CG5863, CG15602, CG14855, CG13748, cag, CG10863, Drip, Eglp3, ATP8B, Alp5, Vps16B, Rok, Dif, PCNA, Ser, orb, Alp2, beta-Spec, CG14857, Cc2d2a, CG4586, Amacr, Pvr, CG6126,
ebd2, Cyp12a5, CG4829, GC1, Ndae1, Spn88Ea, Ho, LBR, ldd, CG8654, HDAC3, didum, hts, CG7724, Alp4, CG6836, Cyp12d1-d, CG33298, Spn28Da, CG6231, sad, Spn53F, Spn42Dd, Acox57D-d, CG16727,
Spn55B, CG17751, Cyp12a4, Eglp2, hop, Spn42Dc, Ance-3, Dg, Sema2a, PCNA2, CG7084, Spn88Eb, Ank, CG14856, Spn31A, CAH3, Alp7, Ccn, CG7333, Cyp49a1, CarT, ARY, aralar1, S6k, Alp1,
Regnase-1, Sod2, Spn38F, cnc, Balat, CG17636, CAH1, CG42269, alpha-Spec, Alp9, Moe, CG5592, Cyp301a1, CG9436, Cyp12e1, Spn43Aa, Alp6, Pten, Alp12, Nup62, Spn47C, CG7342, FoxP, Alp8, CG1492,
AstC-R2, Eglp4, Abcd3, Cyp12b2, Dsp1, Ae2, CG13950, Orct2, GC2, Hmgs, CG10486, CG15923, Rho1, Spn28B, Orct, Spn28F, nec, Eglp1, Hml, Alp10, hh, Cyp12d1-p, Klp54D, dl, CG17752,
Alp11, CG10638, Pde11, srl, ec, CG1640, CG10104, N, Pu, CG17134, Acox57D-p, orb2, Cyp12c1, phu, Bcs1, Sox15, ci

Disease: cholestasis
A bile duct disease that is characterized by where bile cannot flow from the liver to the duodenum.
Identifier: DOID:13580
Synonyms: bile duct obstruction; bile duct obstructions; bile occlusion; Biliary Stases; biliary stasis; cholestases
Parent terms: is a bile duct disease
Child terms with annotated genes: congenital bile acid synthesis defect (10); ARC syndrome (2); GRACILE syndrome (1); COACH syndrome (2); obstructive jaundice (10); biliary atresia (9); extrahepatic cholestasis (46); intrahepatic cholestasis (113)
